# ESR2 (estrogen receptor 2)

Organism: Homo sapiens
Source: ChEA3 tissue library, fibroblast
Content: genes co-expressed with the factor in samples of this tissue

Co-expressed genes (300):
SLC14A2, ABCC13, NPFFR1, CTCFL, CFAP97D1, TTLL9, IKZF3, IYD, RP11-536C10.3, SIGLEC10, CLEC7A, FRMPD3, SPMIP5, RP11-307A17.2, WDR97, TCF23, PSPN, SRARP, PTPN7, SIDT1, PRRG4, MKRN9P, MDS2, TMEM105, C4BPB,
RPH3A, PDE6A, RDH16, RP11-551L14.4, EYS, ARL11, NLRP12, ALOX12P2, CRX, LAIR1, TRPM8, GGT6, CFAP107, STRC, MZB1, SLFN12L, RP1L1, CFAP221, UGT1A1, YWHAQP5, MRLN, ARHGAP15, HRH4, ANKLE1, CEACAM22P,
NR1I3, ZDHHC8BP, WBP2NL, RP5-1000K24.2, CR1, SPATA6L, TTLL10, LILRA6, RP11-333E13.4, UNC13C, LYL1, STRN3, ACKR2, AC156455.2, C2orf81, MYO1F, HAMP, DNAAF1, LAMB4, ATP10B, FUT6, AGXT, RP11-153M7.3, NCMAP, STMND1,
TERB1, DCDC2, ADGRG2, CD22, AC110926.4, RASSF6, PTCHD1, ZNF19, SLC19A3, MTCO1P25, TNFRSF9, CREG2, NOS1, TASL, AC016712.1, RP11-809N15.3, PRSS40A, RSPH10B, SLC24A4, RP11-566K19.12, FAM47E, VWA5B1, CYP2B7P, FCRL2, IL23R,
RSPH10B2, KIR3DX1, ADGRF1, CFAP92, LDHAL6CP, RP11-382D8.5, WNT9B, ZNF835, REXO1L1P, KCNK3, SLC30A2, NDE1P2, RP11-74M13.4, TRA2A, CTB-134H23.3, PRR19, CTC-281F24.3, TAS2R4, GYG2P1, ATP1A4, ZNF169, HSPE1P10, SEC14L4, AP002962.1, SERPINA10,
PAN3, TNFSF14, EPPIN, TBC1D27P, DGKB, CNBD2, FCN1, NOS2P3, SHC1P2, CFAP69, KNG1, FAM153B, LSM12, TRPM6, EFCAB3, CARD14, VSIG1, MEFV, CIROZ, LINC02898, NOTCH4, DIRAS2, ANKRD45, BORCS8, FAR2P1,
RPS6P20, ZC3H11D, OPRD1, TMC2, LY9, ZBTB25, TCERG1L, XKR9, MYLK3, DMBT1L1, CD84, MDM4, CCDC30, NYAP2, HLA-DQB1, HTN1, CCL22, CAPZA1, HYAL4, CYP46A1, COL28A1, HTRA4, SACK1F, FAM221A, CA6,
PCDHA4, PLEKHD1, ONECUT3, ASRGL1, CYP1A2, CD300LG, DCDC1, RNF125, GP2, AKR1B15, RP11-484L7.2, PLIN5, SLC15A2, OR4A14P, HERC2P3, GADL1, RP11-402K9.1, FER1L5, CCDC88B, PINLYP, RHOH, APOC1P1, EEF1A1P26, LPO, TRIM58,
LILRB1, SLC22A11, RP11-586D19.1, MOBP, TAF8, ACSM2A, CLEC4M, HSH2D, INO80C, FAM9C, SRSF6, SLC47A2, UGT2A1, MAS1, SLC16A10, VAV1, AC007040.11, CCDC200, TRPV3, CD163, LCLAT1, FAM227A, ABCA13, RP11-386I23.1, SFTPB,
BAG4, RP1-274L7.4, KCNC2, TBL1XR1, DMC1, RP11-624J6.2, PCDHGA8, AL365202.1, GPR157, ASPA, RP11-339B9.1, PLA2G2D, OTUD6A, MORN3, TOR1AIP2, TRIM73, POU2AF1, INGX, CHRM5, CPN2, RPS6KA5, CSNK1A1, GIPR, SPN, AP1S3,
ZNF471, CLEC3A, GLIPR1L2, ZNF674, CTD-2547L16.3, MYCBPAP, SLC52A3, SLC47A1, GMFG, ZNF396, SGSM1, ZNF557, RP11-1348G14.1, TSLIG3C, AC068044.1, RBMY2FP, RP11-362F19.2, ANXA13, PROSER3, LRMDA, KLK10, ZNF345, TRMT9B, TCAF2, AL353898.1,
SLC26A8, ABHD1, XPNPEP3, SLC36A2, NIBAN3, ANKRD62, MAGEB10, RP11-515E23.1, CEACAM5, REDIC1, TCAM1P, DOCK8, C5AR1, TMEM33, KLC3, ADGRD2, BNIP3P37, RP11-646I6.3, SDR42E1, UBE2Q2P2, SCART1, SCML4, ALDH1L1, GRM7, CABP4
